Organism: Homo sapiens
Source: Enrichr library Rare Diseases GeneRIF ARCHS4 Predictions
Set type: genes associated with a disease
Resource: https://www.ncbi.nlm.nih.gov/gene/about-generif

Genes (200):
ACSL6, ADAM11, ADAM22, ADCY1, ADGRB2, AGAP2, AK5, AKAP6, ANK2, APBA1, APBB1, APLP1, ARHGEF9, ARNT2, ASPNAT, ATCAY, ATP1A3, ATP1B2, ATP2B2, ATP2B3, ATP9A, B3GAT1, BRSK1, BRSK2, BSN,
C14orf132, CA11, CABP1, CACNA1B, CADM2, CADM3, CALM1, CAMK2A, CAMK2B, CAMK2N1, CCK, CDK5R2, CEND1, CHD5, CHN1, CHRM1, CLIP3, CNTN1, CPLX1, CPLX2, CREG2, CTNNA2, CTNND2, DCLK1, DIRAS1,
DIRAS2, DLG2, DLG4, DLGAP1, DNAJC6, DNM1, DNM3, DOCK3, ENC1, ENO2, EPB41L1, FAIM2, FAM131B, FAM163B, FBXL16, FRRS1L, GABBR1, GABBR2, GABRA1, GABRA4, GABRD, GABRG2, GALNT17, GDI1, GNAO1,
GRIA2, GRIN1, GRIN2A, HPCA, HPCAL4, IDS, JPH3, KALRN, KCNA2, KCNC1, KCNC2, KCNJ4, KCNJ9, KCNQ2, KCNS1, KCNT1, KIAA0513, KIF1A, KIF1B, KIF3C, KIF5A, KNDC1, LGI3, LONRF2, LSAMP,
LYNX1, MAP1A, MAP2, MAPK8IP1, MAPK8IP2, MAPRE3, MAPT, MAST1, MTURN, NAPB, NCAM1, NCDN, NCS1, NDFIP1, NDRG2, NDRG4, NFASC, NGEF, NMNAT2, NPTXR, NRXN1, NRXN2, NSG2, OLFM1, PACSIN1,
PALM, PCDHGC5, PDZD4, PEX5L, PHF24, PHYHIP, PNMA2, PNMA8B, PPP2R2C, PREPL, PRKAR1B, PRRT2, PSD, PSD2, PTPN5, RAB3A, RAB3C, RAB6B, RAPGEF4, RASGRF1, RBFOX1, RBFOX3, RIMS3, RP5-1187M17.10, RPH3A,
RTN1, RUNDC3A, SCAMP5, SCD5, SCN2A, SCN2B, SCN3B, SCN8A, SEPTIN3, SEPTIN5, SERPINI1, SGIP1, SLC12A5, SLC17A7, SLC1A2, SLC22A17, SLC6A1, SLC6A17, SLC8A2, SNAP25, SNAP91, SNCB, SNPH, SPTBN4, SRCIN1,
STX1B, STXBP1, SULT4A1, SV2A, SV2B, SYN1, SYN2, SYNGR1, SYNPR, SYP, SYT1, SYT11, TMEM130, TMEM151B, TMEM59L, TMOD2, TPPP, TSPAN7, TTLL7, TUBB4A, UNC13A, VAMP2, VSNL1, YWHAH, ZNF365

Set: Antisocial personality disorder
